Organism: Homo sapiens
Source: DisGeNET, all sources
Class: Congenital Abnormality

Score 0.3 or more (2):
CHRNA7, PCSK5

Score 0.1 to 0.3 (63):
- LRP1 (LDL receptor related protein 1)
- CDKN1C (cyclin dependent kinase inhibitor 1C)
- FLNA (filamin A)
- IGF2 (insulin like growth factor 2)
- KCNQ1OT1 (KCNQ1 opposite strand/antisense transcript 1)
- ACTG2 (actin gamma 2, smooth muscle)
- CHUK (component of inhibitor of nuclear factor kappa B kinase complex)
- COL11A1 (collagen type XI alpha 1 chain)
- COL11A2 (collagen type XI alpha 2 chain)
- GPC4 (glypican 4)
- FGFR1 (fibroblast growth factor receptor 1)
- FLNB (filamin B)
- GJB2 (gap junction protein beta 2)
- GPC3 (glypican 3)
- HIC1 (HIC ZBTB transcriptional repressor 1)
- HOXD13 (homeobox D13)
- ISL1 (ISL LIM homeobox 1)
- KCNQ1 (potassium voltage-gated channel subfamily Q member 1)
- LBR (lamin B receptor)
- LRP2 (LDL receptor related protein 2)
- MMP2 (matrix metallopeptidase 2)
- MMP14 (matrix metallopeptidase 14)
- MYH11 (myosin heavy chain 11)
- MYLK (myosin light chain kinase)
- NFIX (nuclear factor I X)
- PAFAH1B1 (platelet activating factor acetylhydrolase 1b regulatory subunit 1)
- PLOD1 (procollagen-lysine,2-oxoglutarate 5-dioxygenase 1)
- MASP1 (MBL associated serine protease 1)
- THRA (thyroid hormone receptor alpha)
- TSHB (thyroid stimulating hormone subunit beta)
- YWHAE (tyrosine 3-monooxygenase/tryptophan 5-monooxygenase activation protein epsilon)
- TP63 (tumor protein p63)
- SEMA3E (semaphorin 3E)
- CD96 (CD96 molecule)
- SPECC1L (sperm antigen with calponin homology and coiled-coil domains 1 like)
- ADNP (activity dependent neuroprotector homeobox)
- GRIP1 (glutamate receptor interacting protein 1)
- PIGN (phosphatidylinositol glycan anchor biosynthesis class N)
- LMOD1 (leiomodin 1)
- IFT81 (intraflagellar transport 81)
- DACT1 (dishevelled binding antagonist of beta catenin 1)
- MBTPS2 (membrane bound transcription factor peptidase, site 2)
- RAB23 (RAB23, member RAS oncogene family)
- MKS1 (MKS transition zone complex subunit 1)
- DYNC2I1 (dynein 2 intermediate chain 1)
- CHD7 (chromodomain helicase DNA binding protein 7)
- TTC7A (tetratricopeptide repeat domain 7A)
- WDR35 (WD repeat domain 35)
- IFT80 (intraflagellar transport 80)
- NXN (nucleoredoxin)
- PORCN (porcupine O-acyltransferase)
- DYNC2H1 (dynein cytoplasmic 2 heavy chain 1)
- FRAS1 (Fraser extracellular matrix complex subunit 1)
- DYNC2I2 (dynein 2 intermediate chain 2)
- NEK9 (NIMA related kinase 9)
- TWIST2 (twist family bHLH transcription factor 2)
- CEP120 (centrosomal protein 120)
- FREM1 (FRAS1 related extracellular matrix 1)
- HYLS1 (HYLS1 centriolar and ciliogenesis associated)
- H19 (H19 imprinted maternally expressed transcript)
- FREM2 (FRAS1 related extracellular matrix 2)
- BHLHA9 (basic helix-loop-helix family member a9)
- H19-ICR

Score below 0.1, mostly text-mined (20):
AFP, MTHFR, TCN2, BHMT, EPHB2, EYA1, EYA2, GYPA, GYPB, GYPE, PITX2, MAPK1, CCL21, SLC19A1, TGM1, GDF11, SDS, CD320, WDR20, IH

Disease: Congenital omphalocele
UMLS: C0795690
